# negative regulation of axon extension

Organism: Danio rerio
Source: Gene Ontology annotations
Aspect: biological process
Evidence codes: IGI genetic interaction; IMP mutant phenotype; ISS sequence or structural similarity

Any process that stops, prevents, or reduces the frequency, rate or extent of axon outgrowth.

Genes annotated directly (5):
- dip2ba (DIP2 acetate--CoA ligase B (putative)a): involved in, ISS
- epha4a (eph receptor A4a): acts upstream of or within, IGI with sod1, ZFIN:ZDB-MRPHLNO-121114-1 PMID:22922411; IGI with ZFIN:ZDB-MRPHLNO-051026-3, ZFIN:ZDB-MRPHLNO-121114-1 PMID:22922411
- epha4b (eph receptor A4b): acts upstream of or within, IGI with sod1, ZFIN:ZDB-MRPHLNO-121114-2 PMID:22922411; IGI with sod1, ZFIN:ZDB-MRPHLNO-121114-3 PMID:22922411
- slit3 (slit homolog 3 (Drosophila)): acts upstream of or within, IGI with ZFIN:ZDB-GENO-980202-1526, ZFIN:ZDB-MRPHLNO-050927-3 PMID:16033800; IMP PMID:16033800
- tncb (tenascin Cb): acts upstream of or within, IMP PMID:16110513

Identifier: GO:0030517
Synonyms: down regulation of axon extension; down-regulation of axon extension; downregulation of axon extension
Parent terms: is a negative regulation of cell growth; is a regulation of axon extension; is a negative regulation of developmental growth; is a negative regulation of axonogenesis
Regulates: negatively regulates axon extension
